Organism: Homo sapiens
Source: Harmonizome dataset Rummagene Transcription Factor Associations 2026
Set type: transcription factor
Association: gene-transcription factor associations from automated text-mining of biomedical literature
Measurement: association by text-mining

Genes (35):
- ANKRD52 (ankyrin repeat domain 52)
- BECN2 (beclin 2)
- BICC1 (BicC family RNA binding protein 1)
- BSDC1 (BSD domain containing 1)
- BTN3A3 (butyrophilin subfamily 3 member A3)
- CA2 (carbonic anhydrase 2)
- DDHD2 (DDHD domain containing 2)
- DTX3 (deltex E3 ubiquitin ligase 3)
- ERAP2 (endoplasmic reticulum aminopeptidase 2)
- FUT2 (fucosyltransferase 2 (H blood group))
- GPX3 (glutathione peroxidase 3)
- H1-2 (H1.2 linker histone, cluster member)
- HYDIN (HYDIN axonemal central pair apparatus protein)
- ITGA5 (integrin subunit alpha 5)
- JAZF1 (JAZF zinc finger 1)
- JUND (JunD proto-oncogene, AP-1 transcription factor subunit)
- KAT2B (lysine acetyltransferase 2B)
- KLC4 (kinesin light chain 4)
- KRABD2 (KRAB domain containing 2)
- LIMD2 (LIM domain containing 2)
- LRRC27 (leucine rich repeat containing 27)
- LURAP1L (leucine rich adaptor protein 1 like)
- MAP3K3 (mitogen-activated protein kinase kinase kinase 3)
- MCRIP1 (MAPK regulated corepressor interacting protein 1)
- MFGE8 (milk fat globule EGF and factor V/VIII domain containing)
- PLAGL2 (PLAG1 like zinc finger 2)
- RAP2C (RAP2C, member of RAS oncogene family)
- RAPGEF2 (Rap guanine nucleotide exchange factor 2)
- S100PBP (S100P binding protein)
- SLC46A3 (solute carrier family 46 member 3)
- SLC9A2 (solute carrier family 9 member A2)
- STARD9 (StAR related lipid transfer domain containing 9)
- TNRC6A (trinucleotide repeat containing adaptor 6A)
- UBE4B (ubiquitination factor E4B)
- ZNF608 (zinc finger protein 608)

Set: PMC11295044-pnas.2403331121.sapp.pdf-209-ZNF528_ZNF528
Study: PMC11295044
